# Arthritis, Experimental

Organism: Homo sapiens
Source: DisGeNET, curated associations
Class: Experimental Model of Disease

Associated genes (40):
- AHR (aryl hydrocarbon receptor): score 0.30; CTD; 1 papers
- ALB (albumin): score 0.30; CTD; 1 papers
- CALCA (calcitonin related polypeptide alpha): score 0.30; CTD; 1 papers
- CAT (catalase): score 0.30; CTD; 1 papers
- CD69 (CD69 molecule): score 0.30; CTD; 1 papers
- COL2A1 (collagen type II alpha 1 chain): score 0.30; CTD; 9 papers
- CP (ceruloplasmin): score 0.30; CTD; 1 papers
- CRP (C-reactive protein): score 0.30; CTD; 1 papers
- DNMT1 (DNA methyltransferase 1): score 0.30; CTD; 1 papers
- EGFR (epidermal growth factor receptor): score 0.30; CTD; 1 papers
- ACSL1 (acyl-CoA synthetase long chain family member 1): score 0.30; CTD; 1 papers
- ACSL4 (acyl-CoA synthetase long chain family member 4): score 0.30; CTD; 1 papers
- GSK3B (glycogen synthase kinase 3 beta): score 0.30; CTD; 1 papers
- IFNG (interferon gamma): score 0.30; CTD; 2 papers
- IL1B (interleukin 1 beta): score 0.30; CTD; 4 papers
- IL4 (interleukin 4): score 0.30; CTD; 1 papers
- IL6 (interleukin 6): score 0.30; CTD; 3 papers
- IL10 (interleukin 10): score 0.30; CTD; 2 papers
- IL13 (interleukin 13): score 0.30; CTD; 1 papers
- IL17A (interleukin 17A): score 0.30; CTD; 1 papers
- LEP (leptin): score 0.30; CTD; 1 papers
- MMP3 (matrix metallopeptidase 3): score 0.30; CTD; 1 papers
- MPO (myeloperoxidase): score 0.30; CTD; 1 papers
- TNFRSF11B (TNF receptor superfamily member 11b): score 0.30; CTD; 1 papers
- ABCB1 (ATP binding cassette subfamily B member 1): score 0.30; CTD; 1 papers
- PTGER4 (prostaglandin E receptor 4): score 0.30; CTD; 1 papers
- RAG2 (recombination activating 2): score 0.30; CTD; 1 papers
- SAA1 (serum amyloid A1): score 0.30; CTD; 1 papers
- SFRP4 (secreted frizzled related protein 4): score 0.30; CTD; 1 papers
- STAT1 (signal transducer and activator of transcription 1): score 0.30; CTD; 1 papers
- STAT3 (signal transducer and activator of transcription 3): score 0.30; CTD; 2 papers
- TAC1 (tachykinin precursor 1): score 0.30; CTD; 1 papers
- TNF (tumor necrosis factor): score 0.30; CTD; 9 papers
- VEGFA (vascular endothelial growth factor A): score 0.30; CTD; 2 papers
- IL33R (interleukin 33 receptor): score 0.30; CTD; 1 papers
- ADIPOQ (adiponectin, C1Q and collagen domain containing): score 0.30; CTD; 1 papers
- ACSL5 (acyl-CoA synthetase long chain family member 5): score 0.30; CTD; 1 papers
- TXNDC5 (thioredoxin domain containing 5): score 0.30; CTD; 1 papers
- IL33 (interleukin 33): score 0.30; CTD; 1 papers
- MIR152 (microRNA 152): score 0.30; CTD; 1 papers

UMLS: C0993582
